# Myadm

Organism: Mus musculus
Source: miEAA, miRTarBase mature

microRNAs (2):
mmu-miR-124-3p, mmu-miR-7b-5p
